# Increased Circulating Tumor Necrosis Factor Level MP:0008553

Organism: Mus musculus
Source: Enrichr library MGI Mammalian Phenotype Level 4 2024
Set type: genes associated with a phenotype
Resource: http://www.informatics.jax.org/

Genes (73):
Ash1l, Brd2, C1qtnf4, Cav1, CCL13, Cd44, Dusp1, Dusp11, Dusp22, Fasl, Ffar2, Flt3, Fos, Foxp3, Hck, Hnrnpd, Il10, Il18, Il1r1, Il27ra, Itgal, Itln1, Ldlr, Lgmn, Lif,
Marchf2, Mavs, Mefv, Mertk, MIR146A, Ncoa3, Nfe2l2, Nfil3, Nfkbia, Nlrc3, Nlrp3, Osmr, Parg, Pcsk1, Prdx5, Prf1, Psmb10, Rab27a, Ramp1, Sectm1b, Sh3bp2, Sirt3, Slc2a6, Lat2, Smpdl3b,
Snrnp40, Sod1, Stat6, Sting1, Stk38, Stx11, Tbc1d23, Tbk1, Thbd, THUMPD3-AS1, Tlr7, Tnf, Tnfaip8l2, Tnfrsf1a, Tnfrsf1b, Traf2, Trem2, Trex1, Trim8, Trp53, Unc93b1, Wwp2, Zc3h12a
